Relations of Homo sapiens KDM3A in MSigDB transcription factor motif sets, through Pathway Commons

KDM3A has its expression controlled by ATF4; BACH2; FOXD3; FOXO1; FOXO4; GATA1; GATA6; HIF1A [PMID 20881000]; HSF2; IRF1; IRF2; IRF7; JUN; LEF1; MAX; MAZ; MYC; MYCN; NRF1; PAX4; RFX1; SMAD3; SP1; SRF; TFDP1.
KDM3A has its expression controlled by VDR; YY1; ZEB1.